Disease: Focal white matter lesions
Species: Homo sapiens
Database: DisGeNET, all sources
UMLS: C4024946
Class: Finding

Score 0.1 to 0.3 (14):
SLC25A4, MTOR, POLG, TSC1, TSC2, CDK13, RNASET2, SLC9A6, POLG2, TREX1, ADNP, RRM2B, TWNK, MTRFR
